Organism: Homo sapiens
Source: Harmonizome dataset CTD Gene-Chemical Interactions
Set type: chemical
Association: gene-chemical associations by manual literature curation
Measurement: association by literature curation

Genes (8):
- CCR5 (C-C motif chemokine receptor 5)
- FDPS (farnesyl diphosphate synthase)
- FGF9 (fibroblast growth factor 9)
- IFNG (interferon gamma)
- IL2RA (interleukin 2 receptor subunit alpha)
- TRPA1 (transient receptor potential cation channel subfamily A member 1)
- TRPV3 (transient receptor potential cation channel subfamily V member 3)
- VDR (vitamin D receptor)

Set: isopentenyl pyrophosphate
Link: http://ctdbase.org/detail.go?type=chem&acc=C004809
